# positive regulation of positive chemotaxis (GO:0050927)

Organism: Mus musculus
Source: miEAA, GO Annotations indirect mature

microRNAs (42):
- mmu-miR-466f-3p
- mmu-miR-7008-3p
- mmu-miR-7026-3p
- mmu-miR-329-3p
- mmu-miR-27a-3p
- mmu-miR-340-5p
- mmu-miR-136-5p
- mmu-miR-106a-5p
- mmu-miR-362-3p
- mmu-miR-539-3p
- mmu-miR-140-5p
- mmu-miR-7b-5p
- mmu-miR-410-3p
- mmu-miR-381-3p
- mmu-miR-669c-3p
- mmu-miR-93-5p
- mmu-miR-20a-5p
- mmu-miR-155-5p
- mmu-miR-24-3p
- mmu-miR-466l-3p
- mmu-miR-29b-3p
- mmu-miR-499-5p
- mmu-miR-17-5p
- mmu-miR-344d-3p
- mmu-miR-126a-3p
- mmu-miR-23b-5p
- mmu-miR-20b-5p
- mmu-miR-218-5p
- mmu-miR-16-5p
- mmu-miR-466q
- mmu-miR-467f
- mmu-miR-23b-3p
- mmu-miR-17-3p
- mmu-miR-150-5p
- mmu-miR-181a-5p
- mmu-miR-6902-3p
- mmu-miR-146a-5p
- mmu-miR-344e-3p
- mmu-miR-27b-3p
- mmu-miR-15a-5p
- mmu-miR-466i-3p
- mmu-miR-324-3p
